# protein-ribulosamine 3-kinase activity

Organism: Arabidopsis thaliana
Source: Gene Ontology annotations
Aspect: molecular function
Evidence codes: EXP inferred from experiment; IEA electronic annotation

Catalysis of the reaction: ATP + a [protein]-N6-D-ribulosyl-L-lysine = ADP + a [protein]-N6-(3-O-phospho-D-ribulosyl)-L-lysine.

Genes annotated directly (1):
- AT3G61080 (Protein kinase superfamily protein): enables, EXP PMID:15705060; IEA

Identifier: GO:0102193
Parent terms: is a phosphotransferase activity, alcohol group as acceptor; is a catalytic activity, acting on a protein
